GO term: interleukin-2 receptor binding
Species: Bos taurus
Database: Gene Ontology annotations
Description: Binding to an interleukin-2 receptor.
Identifier: GO:0005134
Parent terms: is a cytokine receptor binding; is a growth factor receptor binding
Aspect: molecular function
Evidence codes: IBA biological aspect of ancestor; IEA electronic annotation

Genes annotated directly (3):
- IL21 (interleukin 21): enables, IEA
- TIMM50 (translocase of inner mitochondrial membrane 50): enables, IEA
- IL2 (interleukin 2): enables, IEA; IBA
